Gene set: junctional zone
Species: Homo sapiens
Database: Harmonizome dataset TISSUES Text-mining Tissue Protein Expression Evidence Scores
Description: The murine placenta consists of two main fetally derived compartments: the labyrinthine zone and the junctional zone. (BRENDA Tissue and Enzyme Source Ontology, BTO_0005401)
Set type: tissue
Association: protein-tissue associations from automated text-mining of biomedical literature
Measurement: association by text-mining

Genes (263):
ASCL2, PCDH12, GJA1, JAM3, GJB3, ESRRB, GCM1, JAM2, TJP1, GJB5, PRL, F11R, ESX1, GJA5, HECTD1, CSH1, CSH2, WDFY1, TFEB, JAML, OCLN, FGF4, CDX2, EOMES, PHLDA2,
IGHJ6, PLET1, PLAC1, TJP2, HAND1, CGN, IRF6, JUP, LRIG1, JPH3, CDH1, GJB2, FLT1, HLA-E, CASQ1, IGF2, CASQ2, TMEM43, SLC13A4, HK3, LAMB3, GJC1, STOX1, GJB1, IGSF5,
TLE2, FBXW8, GPRC5B, CDKN1C, LAMC2, SLMAP, CDH5, SLC13A1, SLC26A2, SLC38A2, IGKV1D-42, SYMPK, CUL7, PEG10, HSD17B2, PREP, PSG9, SOCS3, MSTO1, MIP, FMO1, UNK, CNTN5, PITPNB, CRIM1,
NCOA6, BIRC6, CLDN1, PARD6A, TLE3, CLDN7, PLIN4, CLDN4, SLC26A7, NID1, CLDN10, SLC2A3, SOX13, AKR1C1, MPDZ, GJC3, CTNNA3, CDX4, MAP4K2, RAB13, COL17A1, DGKZ, RBM15, USP18, UBR1,
MCM7, GYS1, INHBB, ERVW-1, STK3, IGFBP1, DGKA, DPP6, DNTT, SRD5A1, MTNR1A, CPD, LGALS13, EMILIN1, HES3, YBX3, SLC27A4, AFDN, PKP2, SLC30A4, STK26, CITED1, HLA-G, ACP1, MARVELD2,
ELF5, COL5A1, TAP1, HMX2, PYGB, PYGL, FST, PTPRB, NOTCH2NLA, NOTCH2, PYGM, RYR1, DYNC1I2, IGLV7-43, INHBA, CITED2, ENO2, DNMT3L, FOSL1, BCL6, TRDN, AKR7A2, FSTL3, ID2, IGF2R,
ECM1, CDKN2C, DNAH8, CHRFAM7A, GBE1, CA2, PALLD, SLC26A6, HOPX, CDKN1B, AKT1, TIA1, GRB10, LSR, CD1A, RAPSN, HIF1A, FBLN1, POU1F1, GATM, EGLN3, COL4A1, SPHK2, DSG2, HSD17B1P1,
SPINT1, CDC73, ADRA2B, PDHX, CSF2, TARP, SLC1A6, SCN1A, PRDM1, TIMP3, HSD3B1, SRC, CACNA1S, SLC26A3, TYR, KRT17, VIM, CDH2, SLC2A1, IGFBP6, TRIM21, AHR, ITGAV, TIMP2, UGP2,
AMHR2, TNC, S100A6, TNS1, CPE, XDH, H3-7, H3-3B, H3-3A, CYP1A1, KDR, ID1, IGFBP3, PGF, SLC27A1, PCSK6, JUNB, FGF5, NR2F2, PRLH, ACVRL1, KLF5, IL16, CDX1, ESRRA,
CUL1, VEGFA, WDR20, ISG15, TBX3, HGFAC, ARNT, PCSK7, PTEN, GADD45B, FEN1, CSF3R, GPR162, UBE3A, NUMB, FOXO1, AHCY, LIFR, MCAM, POU5F1B, VHL, ENPEP, CD24, SOD3, SERPINB1,
GSK3B, EGFR, FGF1, TFAP2A, PLIN2, CAMK2B, GFER, UMOD, DCN, POU5F1, CDC25A, HLA-B, GLB1
